Organism: Homo sapiens
Source: Human Phenotype Ontology gene annotations

Genes with this phenotype in their diseases (1):
- EIF4A3 (eukaryotic translation initiation factor 4A3): Richieri Costa-Pereira syndrome (ORPHA:3102, occasional)

Further genes annotated to more specific terms (13):
- SETBP1 (SET binding protein 1)
- FGF10 (fibroblast growth factor 10)
- FREM2 (FRAS1 related extracellular matrix 2)
- PRRX1 (paired related homeobox 1)
- FGFR2 (fibroblast growth factor receptor 2)
- CILK1 (ciliogenesis associated kinase 1)
- GLI3 (GLI family zinc finger 3)
- DYNC2LI1 (dynein cytoplasmic 2 light intermediate chain 1)
- NEK1 (NIMA related kinase 1)
- FGFR3 (fibroblast growth factor receptor 3)
- C2CD3 (C2 domain containing 3 centriole elongation regulator)
- TBC1D32 (TBC1 domain family member 32)
- SF3B4 (splicing factor 3b subunit 4)

Phenotype: Aplasia/Hypoplasia of the Epiglottis
This term applies if the Epiglottis is absent or hypoplastic.
Identifier: HP:0010565
Parent terms: is a Abnormal epiglottis morphology
Child terms with annotated genes: Hypoplasia of the epiglottis (11); Aplasia of the epiglottis (3)
